decreased centromeric transcript binding
Schizosaccharomyces pombe, PomBase single-locus phenotype annotations

A molecular function phenotype in which an interaction between a protein and RNAs transcribed from the centromeric region is decreased. One of the relevant gene products may be encoded by the mutated gene, or both the RNA and protein may be encoded by genes other than the mutated one.

Identifier: FYPO:0006684
Synonyms: decreased cen transcript binding; decreased centromeric RNA binding; decreased protein-centromeric transcript interaction; reduced centromeric transcript binding
Parent terms: is a decreased protein-RNA interaction

Genes whose perturbation gives this phenotype (2):
- clr4 (histone lysine H3-K9 methyltransferase (Suv39) Clr4): clr4delta (deletion, Chromatin immunoprecipitation experiment) PMID:19111658
- swi6 (heterochromatin (HP1) family chromodomain protein Swi6): swi6delta (deletion, Chromatin immunoprecipitation experiment) PMID:19111658
